# double-stranded RNA binding (GO:0003725)

Organism: Caenorhabditis elegans
Source: WormEnrichr library GO Molecular Function AutoRIF
Set type: genes linked to the term through PubMed papers that mention both

Genes (104):
acn-1, adr-2, bra-1, bra-2, chk-2, csb-1, csq-1, cyn-4, cyn-6, daf-16, daf-2, dao-3, dao-4, dao-5, dao-6, dbd-2, dcr-1, der-2, drh-3, drsh-1, egl-1, elt-2, ergo-1, eri-1, eri-7,
feh-1, haf-6, hbl-1, him-14, him-19, him-3, hpl-2, hsp-70, hsp-75, htp-3, ife-2, ins-33, kvs-1, lin-12, lin-14, lin-26, lir-1, lmp-1, mec-8, mes-2, mps-1, mps-2, mps-4, msh-5, mut-7,
ndus-8, nex-1, nex-4, nhr-23, nhr-25, nhr-48, nrde-3, pash-1, pat-10, pcs-1, pgl-1, R151.10, R151.8, rab-7, rad-51, rde-1, rde-10, rde-11, rde-12, rde-2, rde-3, rde-4, rfp-1, rpap-3, rrf-1,
rrf-3, rsd-2, rsd-6, scc-3, set-25, sfa-1, sgt-1, sid-1, sid-2, sid-3, sid-5, skr-7, smu-2, sym-1, sym-2, sym-3, sym-4, tomm-70, ttc-1, ttc-36, uaf-2, ubc-1, ubr-1, unc-52, unc-68,
unc-87, vgln-1, wago-1, ZK1128.7
